Organism: Gallus gallus
Source: Gene Ontology annotations
Aspect: cellular component
Evidence codes: IEA electronic annotation

Genes annotated directly (2):
- TAP1 (transporter 1, ATP binding cassette subfamily B member, MHCB region): part of, IEA
- TAP2 (transporter 2, ATP binding cassette subfamily B member, MHCB region): part of, IEA

GO term: TAP complex
A heterodimer composed of the subunits TAP1 and TAP2 (transporter associated with antigen presentation). Functions in the transport of antigenic peptides from the cytosol to the lumen of the endoplasmic reticulum.
Identifier: GO:0042825
Synonyms: transporter associated with antigen presentation
Parent terms: is a membrane protein complex; is a endoplasmic reticulum protein-containing complex; part of MHC class I peptide loading complex
